Organism: Homo sapiens
Source: Enrichr library Rare Diseases GeneRIF ARCHS4 Predictions
Set type: genes associated with a disease
Resource: https://www.ncbi.nlm.nih.gov/gene/about-generif

Genes (200):
ABRA, AC013461.1, ACTA1, ACTN2, ACTN3, ADPRHL1, ADSS1, AGL, ALPK3, AMPD1, ANKRD2, ANKRD23, APOBEC2, ART1, ART3, ASB10, ASB11, ASB15, ASB2, ASB5, ATP2A1, ATP2A2, BIN1, C10orf71, CA3,
CACNA1S, CACNG1, CALML6, CAND2, CASQ1, CASQ2, CAST, CAVIN4, CD59, CFL2, CH17-472G23.4, CKM, CKMT2, CLCN1, CLIC5, CMYA5, COQ8A, CORO6, COX6A2, CSRP3, CYB5R1, DCAF6, DES, DHRS7C, DNASE1L1,
DUSP13B, DUSP29, DUSP3, EHBP1L1, ENO3, FBP2, FBXO32, FBXO40, FHL1, FHL3, FITM1, FXYD1, FYCO1, GPD1L, GYS1, HHATL, HJV, HRC, HSPB2, HSPB2-C11orf52, HSPB3, HSPB6, HSPB7, HSPB8, JPH1,
JPH2, KBTBD12, KCNJ12, KIF13A, KIF1C, KLHL31, KLHL38, KLHL40, KLHL41, LDB3, LMCD1, LMOD2, LRRC14B, LRRC2, LRRC39, MB, MSS51, MYADML2, MYBPC1, MYBPC2, MYF6, MYH1, MYH2, MYH7, MYL1,
MYL11, MYL3, MYLK2, MYO18B, MYOM1, MYOM3, MYOT, MYOZ1, MYOZ2, MYOZ3, MYPN, NEB, NEXN, NRAP, NT5C1A, OBSCN, OGDH, OPTN, PACSIN3, PADI2, PDE4DIP, PDLIM3, PEBP4, PERM1, PFKFB1,
PGAM2, PGM1, PLPP7, POPDC3, PPDPFL, PPP1R3A, PPP1R3C, PRKACA, PRKAG3, PROB1, PTP4A3, PYGM, RAPSN, RBM24, RHOQ, RP11-766F14.2, RPL3L, RPL7P3, RTN2, RYR1, SCN4A, SEMA6C, SETD7, SGCA, SGCG,
SH3BGR, SHISA4, SLC25A4, SLN, SMCO1, SMPX, SMTNL1, SMTNL2, SMYD1, SNTA1, SPEG, SRL, SRPK3, STAC3, STBD1, STYXL2, SVIL, SYNPO, SYNPO2L, SYPL2, TACC2, TBX15, TCAP, TCEA3, TMEM38A,
TMEM52, TMOD4, TNNC1, TNNC2, TNNI1, TNNI2, TNNT1, TNNT3, TPM2, TRDN, TRIM54, TRIM63, TTN, TXLNB, UCP3, UNC45B, USP13, VGLL2, WI2-1896O14.1, XIRP1, XIRP2, YBX3, YIPF7, ZBTB47, ZNF106

Gene set: Miyoshi myopathy
